Organism: Homo sapiens
Source: Harmonizome dataset Phosphosite Textmining Biological Term Annotations
Set type: biological term
Association: protein-biological term associations by occurrence of biological term in abstracts of publications describing phosphosite on protein
Measurement: association by text-mining

Genes (69):
ABL1, ACTN1, ACTN4, AKT1, AKT2, BAD, BCAR1, CALD1, CAV1, CFL1, CNN1, CREB1, CTTN, ECT2, EIF2B5, FOXO3, FXYD1, GJA1, GSK3A, GSK3B, HSPB1, HSPB6, INSR, IRS1, MAP4,
MAPK1, MAPK14, MAPK3, MYBPC3, MYH2, MYL12B, MYL9, MYLK, MYOCD, NOS3, PAK1, PEBP1, PKN1, PKN2, PLN, PPP1CA, PPP1R12A, PPP1R14A, PPP1R14B, PPP1R1A, PPP2CA, PRKAA2, PRKACA, PRKCA, PRKCD,
PRKD1, PTK2, PXN, RHOA, ROCK2, RPS6, RYR2, SLN, SMTNL1, SRC, SRF, SVIL, TCAP, TNNI3, TNNT2, TTN, VASP, VCL, VIM

Gene list: contractile
